# voltage-gated potassium channel activity involved in ventricular cardiac muscle cell action potential repolarization

Organism: Rattus norvegicus
Source: Gene Ontology annotations
Aspect: molecular function
Evidence codes: IBA biological aspect of ancestor; IEA electronic annotation; ISO sequence orthology

Enables the transmembrane transfer of a potassium ion by a voltage-gated channel through the plasma membrane of a ventricular cardiomyocyte contributing to the repolarization phase of an action potential. A voltage-gated channel is a channel whose open state is dependent on the voltage across the membrane in which it is embedded.

Genes annotated directly (10):
- Kcnd3 (potassium voltage-gated channel subfamily D member 3): contributes to, ISO
- Kcne1 (potassium voltage-gated channel subfamily E regulatory subunit 1): contributes to, ISO
- Kcne2 (potassium voltage-gated channel subfamily E regulatory subunit 2): contributes to, IBA | enables, ISO
- Kcne3 (potassium voltage-gated channel subfamily E regulatory subunit 3): contributes to, IBA
- Kcne4 (potassium voltage-gated channel subfamily E regulatory subunit 4): contributes to, IBA
- Kcne5 (potassium voltage-gated channel subfamily E regulatory subunit 5): contributes to, IBA
- Kcnh2 (potassium voltage-gated channel subfamily H member 2): enables, ISO
- Kcnj8 (potassium inwardly-rectifying channel, subfamily J, member 8): enables, IEA; ISO
- Kcnq1 (potassium voltage-gated channel subfamily Q member 1): enables, IBA; ISO
- Scn2b (sodium voltage-gated channel beta subunit 2): enables, IEA; ISO

Identifier: GO:1902282
Synonyms: voltage-dependent potassium channel activity involved in ventricular cardiac muscle cell action potential; voltage-gated potassium ion channel activity involved in ventricular cardiac muscle cell action potential; voltage-sensitive potassium channel involved in ventricular cardiac muscle cell action potential
Parent terms: is a voltage-gated potassium channel activity involved in cardiac muscle cell action potential repolarization
